ITPKB (Homo sapiens): relations recorded in MSigDB transcription factor motif sets

ITPKB has its expression controlled by AR; CDC5L; DBP; ELF2; ELK1; ETS1; ETV4; FOXA1; FOXA2; FOXJ1; IRF1; MAF; MYB; NKX2-1; PAX4; ZEB1.